Organism: Mus musculus
Source: Mouse Genome Informatics, Mammalian Phenotype annotations of single-gene genotypes

Genes whose perturbation gives this phenotype (20):
- Ap1s2 (adaptor-related protein complex 1, sigma 2 subunit): Ap1s2<tm1Pschu>/Ap1s2<tm1Pschu> PMID:20203623
- Ap3m2 (adaptor-related protein complex 3, mu 2 subunit): Ap3m2<tm1Ohno>/Ap3m2<tm1Ohno> PMID:15492041
- Apoe (apolipoprotein E): Apoe<tm1Unc>/Apoe<tm1Unc> PMID:9607706
- Atp6v0a1 (ATPase, H+ transporting, lysosomal V0 subunit A1): Atp6v0a1<em2Hisa>/Atp6v0a1<em2Hisa> PMID:33833240
- Cacng2 (calcium channel, voltage-dependent, gamma subunit 2): Cacng2<stg>/Cacng2<stg> PMID:17070505
- Camk2a (calcium/calmodulin-dependent protein kinase II alpha): Camk2a<tm3Sva>/Camk2a<tm3Sva> PMID:17660813; Camk2a<tm1Sva>/Camk2a<+> PMID:18803808
- Clcn3 (chloride channel, voltage-sensitive 3): Clcn3<tm1Tjj>/Clcn3<tm1Tjj> PMID:11182090
- Col13a1 (collagen, type XIII, alpha 1): Col13a1<tm3.1Pih>/Col13a1<tm3.1Pih> PMID:20844119
- Dnm1 (dynamin 1): Dnm1<tm1Pdc>/Dnm1<tm1Pdc> PMID:17463283
- Fgf22 (fibroblast growth factor 22): Fgf22<tm1Dgen>/Fgf22<tm1Dgen> PMID:20505669
- Fgf7 (fibroblast growth factor 7): Fgf7<tm1Efu>/Fgf7<tm1Efu> PMID:20505669
- Lrrtm1 (leucine rich repeat transmembrane neuronal 1): Lrrtm1<tm1.1Jaru>/Lrrtm1<tm1.1Jaru> PMID:21818371
- Madd (MAP-kinase activating death domain): Madd<tm1Ytk>/Madd<tm1Ytk> PMID:11359932; Madd<tm1Ytk>/Madd<tm1Ytk> PMID:12388783
- Mical1 (microtubule associated monooxygenase, calponin and LIM domain containing 1): Mical1<tm1.2Past>/Mical1<tm1.2Past> PMID:25007825
- Pacsin1 (protein kinase C and casein kinase substrate in neurons 1): Pacsin1<tm1.1Bqu>/Pacsin1<tm1.1Bqu> PMID:21926968
- Slc17a6 (solute carrier family 17 (sodium-dependent inorganic phosphate cotransporter), member 6): Slc17a6<tm1.1Kldr>/Slc17a6<tm1.1Kldr> PMID:17122055
- Slc18a2 (solute carrier family 18 (vesicular monoamine), member 2): Slc18a2<tm1Edw>/Slc18a2<tm1Edw> PMID:15496457
- Slc30a3 (solute carrier family 30 (zinc transporter), member 3): Slc30a3<tm1Rpa>/Slc30a3<tm1Rpa> PMID:9990090
- Snap91 (synaptosomal-associated protein 91): Snap91<tm1.1Tmar>/Snap91<tm1.1Tmar> PMID:26412491
- Unc13a (unc-13 homolog A): Unc13a<tm2Bros>/Unc13a<tm2Bros> PMID:11792326

Further genes annotated to more specific terms (32):
- Bsn (bassoon)
- C3 (complement component 3)
- Cbln1os (cerebellin 1 precursor protein opposite strand)
- Cdh2 (cadherin 2)
- Clta (clathrin light chain A)
- Cltb (clathrin light chain B)
- Cttnbp2 (cortactin binding protein 2)
- Dnajc6 (DnaJ heat shock protein family (Hsp40) member C6)
- Elovl4 (ELOVL fatty acid elongase 4)
- Eps15l1 (EGFR pathway substrate 15-like 1)
- Erc2 (ELKS/RAB6-interacting/CAST family member 2)
- Fgfr2 (fibroblast growth factor receptor 2)
- Fmr1 (fragile X messenger ribonucleoprotein 1)
- Gdi1 (GDP dissociation inhibitor 1)
- Igsf21 (immunoglobulin superfamily, member 21)
- Kif1a (kinesin family member 1A)
- Kif1b (kinesin family member 1B)
- Map6 (microtubule-associated protein 6)
- Mecp2 (methyl CpG binding protein 2)
- Nbea (neurobeachin)
- Nedd4 (neural precursor cell expressed, developmentally down-regulated 4)
- Pcdh17 (protocadherin 17)
- Pclo (piccolo (presynaptic cytomatrix protein))
- Pfn2 (profilin 2)
- Slc17a7 (solute carrier family 17 (sodium-dependent inorganic phosphate cotransporter), member 7)
- Stmn2 (stathmin-like 2)
- Ston2 (stonin 2)
- Stx1a (syntaxin 1A (brain))
- Stx1b (syntaxin 1B)
- Syde1 (synapse defective 1, Rho GTPase, homolog 1 (C. elegans))
- Syn2 (synapsin II)
- Tnr (tenascin R)

Phenotype: abnormal synaptic vesicle morphology
any structural anomaly of the small, membrane bound sacs that contain various neurotransmitter molecules that are concentrated at pre-synaptic membranes and release the neurotransmitters by fusion of these vesicles with the presynaptic membrane, followed by exocytosis of their contents
Identifier: MP:0004769
Synonyms: abnormal neurotransmitter vesicle
Parent terms: is a abnormal intracellular organelle morphology; is a abnormal presynapse morphology
Child terms with annotated genes: abnormal synaptic vesicle number (43)
